Organism: Homo sapiens
Source: miEAA, GO Annotations indirect mature

microRNAs (187):
hsa-let-7c-3p, hsa-miR-1-3p, hsa-miR-101-3p, hsa-miR-106a-3p, hsa-miR-106a-5p, hsa-miR-106b-3p, hsa-miR-106b-5p, hsa-miR-10a-3p, hsa-miR-1207-5p, hsa-miR-122b-5p, hsa-miR-1243, hsa-miR-1269a, hsa-miR-1273h-5p, hsa-miR-1276, hsa-miR-1277-5p, hsa-miR-1285-5p, hsa-miR-129-5p, hsa-miR-1303, hsa-miR-132-3p, hsa-miR-142-3p, hsa-miR-145-5p, hsa-miR-149-3p, hsa-miR-152-3p, hsa-miR-155-5p, hsa-miR-16-5p,
hsa-miR-17-5p, hsa-miR-185-5p, hsa-miR-186-5p, hsa-miR-1909-3p, hsa-miR-190a-3p, hsa-miR-192-5p, hsa-miR-196a-5p, hsa-miR-19a-3p, hsa-miR-19b-3p, hsa-miR-200b-3p, hsa-miR-200c-3p, hsa-miR-202-3p, hsa-miR-203b-3p, hsa-miR-206, hsa-miR-208a-3p, hsa-miR-20a-5p, hsa-miR-20b-5p, hsa-miR-21-5p, hsa-miR-215-5p, hsa-miR-218-1-3p, hsa-miR-218-2-3p, hsa-miR-26b-5p, hsa-miR-27b-3p, hsa-miR-29a-3p, hsa-miR-29a-5p,
hsa-miR-302a-5p, hsa-miR-30a-5p, hsa-miR-30b-3p, hsa-miR-30b-5p, hsa-miR-30c-1-3p, hsa-miR-30c-2-3p, hsa-miR-30c-5p, hsa-miR-30d-5p, hsa-miR-30e-5p, hsa-miR-31-3p, hsa-miR-31-5p, hsa-miR-3122, hsa-miR-3148, hsa-miR-3150b-3p, hsa-miR-3153, hsa-miR-3163, hsa-miR-3177-5p, hsa-miR-335-5p, hsa-miR-340-5p, hsa-miR-342-5p, hsa-miR-3609, hsa-miR-3646, hsa-miR-3654, hsa-miR-3662, hsa-miR-3689a-3p,
hsa-miR-3689b-3p, hsa-miR-3689c, hsa-miR-371a-3p, hsa-miR-372-3p, hsa-miR-373-3p, hsa-miR-376c-3p, hsa-miR-3913-5p, hsa-miR-3924, hsa-miR-3937, hsa-miR-3942-3p, hsa-miR-4255, hsa-miR-4263, hsa-miR-4275, hsa-miR-429, hsa-miR-4306, hsa-miR-4311, hsa-miR-4422, hsa-miR-4463, hsa-miR-448, hsa-miR-450a-1-3p, hsa-miR-4644, hsa-miR-4651, hsa-miR-4653-3p, hsa-miR-4654, hsa-miR-4661-5p,
hsa-miR-4664-5p, hsa-miR-4668-5p, hsa-miR-4704-3p, hsa-miR-4728-5p, hsa-miR-4763-3p, hsa-miR-4769-5p, hsa-miR-4780, hsa-miR-4784, hsa-miR-4796-3p, hsa-miR-4796-5p, hsa-miR-4799-5p, hsa-miR-483-3p, hsa-miR-485-5p, hsa-miR-486-3p, hsa-miR-493-3p, hsa-miR-499a-5p, hsa-miR-501-3p, hsa-miR-501-5p, hsa-miR-5011-5p, hsa-miR-502-3p, hsa-miR-505-3p, hsa-miR-511-3p, hsa-miR-5187-3p, hsa-miR-5189-3p, hsa-miR-519a-3p,
hsa-miR-519b-3p, hsa-miR-519c-3p, hsa-miR-519d-3p, hsa-miR-526b-3p, hsa-miR-542-3p, hsa-miR-548ah-5p, hsa-miR-548b-3p, hsa-miR-548e-5p, hsa-miR-548m, hsa-miR-548n, hsa-miR-5579-3p, hsa-miR-5589-3p, hsa-miR-561-3p, hsa-miR-562, hsa-miR-5680, hsa-miR-576-5p, hsa-miR-583, hsa-miR-590-5p, hsa-miR-6071, hsa-miR-608, hsa-miR-622, hsa-miR-6507-5p, hsa-miR-651-3p, hsa-miR-6513-5p, hsa-miR-6721-5p,
hsa-miR-6722-3p, hsa-miR-6731-5p, hsa-miR-6733-5p, hsa-miR-6737-5p, hsa-miR-6739-5p, hsa-miR-6744-5p, hsa-miR-6747-5p, hsa-miR-6755-5p, hsa-miR-6756-5p, hsa-miR-6757-3p, hsa-miR-6766-5p, hsa-miR-6779-5p, hsa-miR-6780a-5p, hsa-miR-6785-5p, hsa-miR-6788-5p, hsa-miR-6805-5p, hsa-miR-6812-5p, hsa-miR-6819-5p, hsa-miR-6825-5p, hsa-miR-6828-3p, hsa-miR-6835-3p, hsa-miR-6870-3p, hsa-miR-6878-5p, hsa-miR-6883-5p, hsa-miR-6884-3p,
hsa-miR-7-5p, hsa-miR-7106-5p, hsa-miR-7155-5p, hsa-miR-7158-3p, hsa-miR-765, hsa-miR-8085, hsa-miR-887-5p, hsa-miR-9-3p, hsa-miR-9-5p, hsa-miR-93-5p, hsa-miR-940, hsa-miR-96-5p

microRNA set: negative regulation of cardiac muscle cell differentiation (GO:2000726)
